Organism: Homo sapiens
Source: GTRD 20.06 (part 7 of 12)
Method: at least one ChIP-seq meta-cluster of the factor in the promoter, -1000 to +100 bp from the transcription start site

Bound genes, continued:
LOC102546299, ENSG00000258657, AC090503.2, ENSG00000271275, ADA, CAPN8, KIFBP, GSTM2, ENSG00000257097, NACAP5, SPATS2, SLC12A5, HYI, AL627443.1, HS6ST2, KLRK1, MIR4769, WNT4, RUSC1-AS1, SNRNP25, BCR, GLIPR1L2, NINJ1, BGLAP, FAAP100,
ATG4C, ZC3H12D, ENSG00000226466, ENSG00000239828, RAB11FIP5, CFDP1, SMTNL2, CEROX1, Z83839.2, LINC01102, ENSG00000258773, MALL, VENTX, AC016597.2, CNTNAP5, AC008808.1, SLC38A5, ZNF71, CCNG1, POLR1A, TXNRD1-AS1, IGFBP6, TRPV4, SURF1, SLFNL1,
SPAG17, TMPO-AS1, GRK1, RN7SL187P, AC104411.1, LRMDA, PEX39, ENSG00000243538, DOP1B, SELENOF, FMO6P, LOC105372146, GPC5, ENSG00000261514, HOXA11-AS, TRIM15, ENSG00000258159, FILIP1, SLITRK3, AGXT, Z82244.1, ENSG00000272057, DNAI1, ZNF93, CCNYL1,
S100A4, RBM38, AC012413.1, PDHA2, AC007223.1, STAM2, ENSG00000277830, NTN3, TCF7L2, KRTAP19-2, NME3, LINC02749, LINC02798, AC091152.2, ENSG00000272104, RN7SKP292, ENSG00000213082, EFCAB8, ARHGEF33, DUSP12P1, TG, ENSG00000119812, CDHR5, ENSG00000237601, TENM4,
GATAD2A, TFEB, ENSG00000259409, RNU7-147P, FNDC9, AOC4P, LINC02644, AC104365.2, LINC02757, ENSG00000258759, CD33, ACTR8, HINT3, TRIL, STOM, FANCB, HHLA1, MIR375, ARMC12, ENSG00000236386, ENSG00000279437, TMEM207, PCGF3-AS1, ENSG00000267036, SEC13,
ZNF24, NUCKS1P1, RADIL, PEX5L, CASC2, PPM1G, AC114928.1, CLSTN2, CSTBP1, NRDC, ELAVL2, PDSS2, MTMR3, RN7SKP114, HMX3, FNDC1-AS1, RDH12, AL008635.1, URGCP-MRPS24, SAMD10, ENSG00000228265, LYRM1, DIS3L2, VAMP2, ENSG00000224078,
GRK2, AP003392.4, ENSG00000232354, NR1I2, ALDH3A2, CYP1A1, EFNA4, SEPTIN3, SPOCK2, ENPP3, ZNF530, SNORA50C, LYPD6B, AC008115.3, SLAIN1, LOC128071543, ZCRB1, MATR3, ENSG00000235720, AC011498.1, ZNF385A, ENSG00000279255, OTUD6B, DIXDC1, SLC25A48,
IGHD4-17, RNY1P14, MCM8, ENSG00000249098, HOXD11, HMGN1P5, DNAL1, AP001120.2, ENSG00000223559, SARM1, DNMT3A, ENSG00000223349, ENSG00000182057, UBA52, FANCG, ENSG00000234207, HLA-J, ENSG00000278694, IQCB1, AC025154.1, ENSG00000223791, TK1, RBM6, PLXNA2, COX6CP7,
DPM1, PEX26, COXFA4L3, GFM1, RNF227, CDT1, LINC01728, ENSG00000255226, ENSG00000277757, ENSG00000237380, CASTOR3P, MRS2P1, UBA6-DT, P3H2-AS1, KRT9, PCNX3, SP3, ALDH3B2, ENSG00000240490, ENSG00000265313, MIR1258, NR2F1-AS1, SNORD34, ENSG00000233891, SLC12A9,
ENSG00000223653, ITGB3, ENSG00000273796, IGF2-AS, INHBB, ASB16, CDKN3, ENSG00000213073, BAHCC1, POLR1F, ENSG00000231840, ENSG00000181741, SLC27A5, WASH6P, STIM2, RILPL1, XPO5, HNRNPLP1, EEF1DP4, PKN1, ENSG00000216723, MIR1250, TEKTIP1, OXER1, MIR559,
AGPAT2, LINC00654, UBE2J2, ATOX1, ENSG00000204188, WFDC5, ENSG00000253799, ANKS1B, APOBR, AC092803.1, ENSG00000257271, XIRP2, CIMIP6, TNFRSF1B, ENSG00000270874, JARID2-AS1, ENSG00000251309, KIF3AP1, PHKB, ENSG00000229671, ACTR6, ENSG00000268858, TRPC5, IL23R, IKBKB-DT,
BPTF, ANKLE2, CCDC24, PGC, CHAT, LRRC17, USP11, ZIC1, HAUS6, KRT222, ENSG00000266009, FAM240B, COQ7, TAMM41, MIR3650, AC112721.2, GDPD4, HLA-K, ENSG00000229704, FAM86B2, TLCD3A, PHLDA2, MSI1, NAB1, ENSG00000216663,
OTOAP1, ENSG00000261313, ZCCHC4, CLP1, ENSG00000276087, ENSG00000279040, CHEK2, LHX2-AS1, AP001595.1, UNC45A, ENSG00000280280, AC104472.1, MIR1208, AC119677.1, RNF25, TMEM255A, ENSG00000214657, PEG3, ENSG00000234568, PLTP, LOC124907878, AL121944.1, RGL3, F2, MARCHF6,
ATPAF2, MST1L, TIPIN, SGCE, PTPRQ, RN7SL736P, FGD3, ENSG00000260352, PNPLA6, SEC61A2, LOC124902537, DUX4L17, AC105265.3, ENSG00000261423, ZNF75A, RPL19P6, ENSG00000258668, RPS27AP2, GNB4, SH3GL2, ZNF555, ENSG00000278181, C16orf46, ENSG00000280188, ZCCHC7,
ENSG00000266933, RN7SL416P, SHBG, ENSG00000281620, MAP4K3, RPL23AP71, CGB2, CFAP61, MYL12-AS1, UBAP2, VSIG10L, CHMP3, MIR3689F, TEKT4P3, AC106791.2, LINC02901, AC108142.1, CPM, ENSG00000228481, LOC107986208, REV3L, TPGS2, ENSG00000226522, ITGA9, ARL11,
ARFGAP3, MCRS1, NNAT, MRPL35, LRRC14, DYNC1LI1, FBXO6, MCEE, TMEM60, ENSG00000231802, RNU12, TCEAL3, ENSG00000270702, ENSG00000248394, AL021026.1, NRROS, LOC100128833, ENSG00000234393, AL121772.2, ENSG00000251516, SEMA4A, ENSG00000224550, LIF-AS2, LOC100129215, ECRG4,
DRC5, TAF10, HMGCS1, DNAH11, ENSG00000232406, ENSG00000267282, LOC124900425, CEP85, MIR4492, TMEM208, ENSG00000202260, MTND2P11, TRBV8-1, SNX17, AL392046.1, RPL5P3, NAXE, RASSF1-AS1, PGK1, GARIN5A, EID2, IKZF5, RNU2-11P, BTBD16, MYBL1,
ENSG00000227660, ENSG00000260837, ZNF501, RNU5D-1, GPRACR, KRABD4, PLPPR2, FABP5P3, SLC11A2, ENSG00000279269, AP001970.1, CRBN, RPS13P3, PPP1R15B, EXD1, FN3KRP, ENSG00000213332, ENSG00000280419, RPL13P7, CXorf65, MARVELD3, TMEM41A, LOC107985020, LINC02764, AL138916.2,
SUCLG2-DT, C11orf68, ENSG00000225739, ZNF337, LINC02075, RPA2, AL358613.2, ARID2, RXYLT1, ENSG00000180071, AL390208.1, ENSG00000248409, LOC124901990, RPL39P16, ENSG00000243799, LOC100129589, AL136376.1, ETV6, RBFADN, RPL14, KANK4, ENSG00000229291, RPL26L1, PTPN12, NSA2,
BMI1, AC016737.1, CAVIN1, MIR4734, AC008734.2, SYT8, MIR148B, COX17, LINC01074, TMEM179B, KAT8, LINC02762, SOWAHB, RAB11FIP2, RBM23, COG3, AC104564.4, MEIG1, ZNF436-AS1, KIF5C, ADCYAP1, BPI, AC091133.3, SCGB1D2, ABHD2,
AC040963.1, ENSG00000249689, MMP25, AL356441.1, LINC01224, LOC105369187, TMEM248, AWAT1, HLTF, SPP2, MINPP1, CPEB1-AS1, SLC5A4-AS1, POLD4, NPHP4, CNOT10, ENSG00000279264, ENSG00000261147, CIMIP4, ENSG00000266885, KAZALD1, MIR4505, ENSG00000253963, SS18L1, SLC25A37,
ENSG00000279410, RNU6-993P, DLGAP1-AS4, CYP4A22, LOC101928401, MIR410, ESYT3, KLF17, SAP30L, SNRPC, IGSF10, AC010551.2, RPL21P122, TMEM53, KIAA1586, RN7SL809P, GSEC, ANAPC7, LASP1, DCP1A, ARHGEF4-AS1, SERPINH1, ENSG00000232422, SMCO2, CEACAM4,
ENSG00000277444, ENSG00000255949, ENSG00000271428, ENSG00000204860, FOXO4, TMBIM1, VHL, AC006058.3, RHCE, JTB-DT, DCAF6, TMEM106B, TCL1B, ENSG00000234961, GAA, MGST3, SYDE1, MARCHF3, CX3CL1, MT-TS1, AL162274.2, CIPC, KCNH8, AC008992.1, CDK11A,
AL592114.3, ST6GALNAC3, AC025442.1, CHCHD10, TAF1D, RAET1M, ZNF18, MREG, ENSG00000279976, TMEM150B, ENSG00000280916, ENSG00000281348, CNOT10-AS1, CD22, MDC1, ENSG00000269786, TUNAR, ARID3B, TRAPPC8, SIGLEC7, ZDHHC23, AC058791.1, RN7SL159P, AC007952.3, RNU6-371P,
ENSG00000283179, SECISBP2, SLC26A6, GRM8, ENSG00000282682, ENSG00000280266, AC119403.1, AL359764.1, CCNJL, MTARC2, RNASE7, ZFAND6, ARRDC1-AS1, GRID2IP, SDCBP2, ENSG00000235237, MORC1, LINC02704, AC090589.2, CLEC4M, ZNF680, MANSC1, DUSP28, CCNB1IP1, KRTAP5-5,
MIR503, AC116348.1, SNORD58A, ENSG00000274212, LOC124902923, ENSG00000279689, PPIAP68, CHST2, NXT1, POLR1G, COG7, GPRC5D-AS1, OXR1, IGHV3-66, MTMR12, YDJC, GNG2, CCDC88C, MOCS3, ENSG00000253882, SHQ1, ENSG00000239986, GXYLT1, ENSG00000249189, AC022509.4,
ENSG00000269110, TUG1, LOC400748, AC107905.1, MIR4733HG, AC242988.1, NTRK1, AL356488.2, CRYBB2P1, TPTEP1, AC022784.3, NT5C1A, ENSG00000270542, AHCY, HCRTR2, H2BC15, ANXA8, FOXB1, PPM1K, C16orf89, DOK7, ZNF317, RNU1-8P, LINC03013, ENSG00000226445,
LINC03021, TILRLS, ENSG00000231569, PARS2, AC091045.1, AC008750.5, RNASE8, AC114956.3, AC006076.1, MIR6500, KRT18, MRPL58, SYNE1, SZRD1, RPS12P7, AL079304.1, ENSG00000258691, MIR449C, DNAJB13, ENSG00000230337, AC000120.1, ENSG00000260357, SERHL2, MIR4733, JCAD,
RNF217-AS1, BNIP3L, POPDC1-AS1, ENSG00000229816, UPRT, TREX2, HCST, SCARNA14, C19orf44, ENSG00000226773, SPATS2L, MRPL57P1, OGDH, PICART1, STARD3NL, AL133304.1, ENSG00000269038, INCENP, MRPS6, LOC105378798, IGHD3-3, DYNC2I2, KRTAP10-1, C3orf70, FEM1A,
CSGALNACT2-DT, WBP2NL, WASHC2A, AC027290.1, GTF2E1, ENSG00000274934, LINC02759, MIR5088, TMEM63C, APBA1, LINC02133, DSCAM, ENSG00000218980, RNU2-19P, WIPI2, KCNS2, ENSG00000275294, PRH1, AC020907.4, SLC35G3, ENSG00000235253, ENSG00000235763, MAFG-AS1, ESRRG, CIROZ,
ITGA11, SLC44A2, ENSG00000249421, MAGEH1, KNSTRN, GABARAP, NEDD1, LPCAT4, STK24, PEA15-AS1, ENSG00000280299, LOC107986951, CD200, LINC02945, SHISA3, SMAD7, MAVS, SLU7, USP3-AS1, F11R, SLC35B1, GREB1L, AC092673.1, C16orf96, RNU4-55P,
ZNF350, ENSG00000271482, ENSG00000234592, SH2D4B, MTIF3, PTPN21, OR8J3, PNPT1, FHOD3, ZFP3-DT, AL009181.1, POLR1HASP, LRP3, MIR575, ENSG00000238278, TNFRSF13C, KPNA2, VIPAS39, SIRAL2, NR0B1, ENSG00000224864, PPP3CB-AS1, ENSG00000230710, PMEPA1, ENSG00000259229,
LOC101929457, RNU6-1083P, ENSG00000226507, AC013726.1, AC073525.1, BX119904.2, LY6G5C, ZNF90, RANBP3L, TGIF2-RAB5IF, ENSG00000277496, DAGLB, AC145285.6, NECAB3, ENSG00000254607, STEAP2, MRGBP, TUBA3FP, CMTM4, HECW1, SLC25A1, AC010320.1, ENSG00000254929, LITATS1, AC103952.1,
ENSG00000237298, LOC124901619, LINC01637, AC087894.2, RNU7-104P, LPIN2, CCDC51, NMS, NEIL2, AC087222.1, LGALS2, DOK5, ENSG00000283580, MOB2, ENSG00000273997, RANGRF, PPIB, MTND4P16, AP001453.2, LOC100418888, HRK, MEGF9, RPL21P25, ANKRD33, ZNF507,
ERMARD, UQCC6, SAXO6, ENSG00000257126, AC010997.5, LINC02873, SOX7, ATP6V1D, LINC02800, SLC7A9, ENSG00000213189, LOC100288001, SEZ6L, PAXIP1-DT, RNU6-1097P, UBAC2-AS1, PYDC2, TRAV12-2, LIPT2, SLC18A3, AC008429.3, LDHAL6B, ENSG00000236567, ABHD13, ZFP42,
MIR6826, SMARCB1, AFF3, AC009283.1, ENSG00000279035, ENSG00000259164, ENSG00000238268, BCRP4, SOX5, ENSG00000230400, MAK16, AC244517.9, AL807740.1, SCRG1, AL157414.1, ORMDL3, H3C4, CLEC18C, MRGPRG, FAM184B, B3GALT5, STUB1, AC105137.2, RNU4ATAC18P, HOXD13,
VAX2, ENSG00000277217, DLG3-AS1, AC090912.1, HPSE2, ENSG00000258960, CIRSR, MIR219A2HG, DEFA9P, WDR38, ENSG00000235219, LSM4, TMEM63A, SPINT1-AS1, RNU6-696P, MYCNOS, ENSG00000235035, RTN4RL1, SCARA5, UBA3, RN7SL164P, RNU6-1016P, MROH6, PAH, FAM3D,
RPS26P48, ENSG00000237249, ENSG00000237352, TKT, ENSG00000186369, LINC02022, ZSCAN25, ENSG00000219565, LOC101928940, SEC31A, DSC2, TRIM58, DLK1, TAF1B, MRPL2, ENSG00000223993, AC130404.1, AC008121.3, CGB1, IQCH-AS1, HEMK1, CELF1, U73169.1, ENSG00000259319, SMAD1,
RNU6-218P, S100P, AC093677.2, NUDT3, ENSG00000255642, MIR4780, ENSG00000237922, ENSG00000267417, AC008608.2, RNU6-898P, ENSG00000255730, CCR5AS, AC125603.1, SLC25A33, AHR, H1-6, CHRDL1, ENSG00000236894, RBBP6, PKIA-AS1, CRYBB1, POFUT2, CDK20, ENSG00000238059, ENSG00000224237,
ENSG00000252690, MIR6853, ELOVL3, MRPL4, RNU6-1184P, LINC02550, SEL1L3, ENSG00000223511, AGAP12P, MAGEC1, ARG2, ABHD1, MAPK8IP1, LCP2, Z73495.1, ANKMY2, POLR2F, KIF23-AS1, RPS16P1, ZNF701, TIALD, SORCS2, RUVBL2, TSNAX-DT, DPEP1,
BMP6, RNU6-752P, AC109992.2, GPR199P, ENSG00000258477, CIBAR1P2, TSPAN5, ENSG00000241572, RPL31, TMEM177, PLA2G5, LINC00989, AC069209.1, AL031848.2, VMA21, AC006987.3, LINC01134, PIGW, AC090739.1, KRT8P31, AL355810.1, ENSG00000279029, MIR3126, ENSG00000249028, A2M,
SDR39U1, ENSG00000269945, SEPSECS, ENSG00000229519, ERCC3, H1-3, YPEL5, IGFBPL1, MAP2K3, ENSG00000270699, C2, ZZZ3, DSG1-AS1, AC011939.3, LAMP1, TPX2, FLJ13224, ENSG00000278480, ZNF526, MSI2, ARID3A, BZW2, RGS3, ENSG00000250767, ENAM,
ENSG00000237426, ENSG00000250587, HPCAL4, KIAA0087, RPL31P64, AC009720.1, MIR4762, AC092811.1, EFCC1, AC018529.1, MSLN, ENSG00000256969, ACOT1, AC092171.4, AMPH, MGAT5B, SOX2, LOC124903770, ENSG00000277427, ENSG00000124593, AL136141.1, CCNT2, RFX2, ZNF517, PRR13,
MRI1, RPL34P26, FAM184A, DDOST, AC091179.1, S1PR5, RNU6-917P, FNBP1L, SPACA6, COPB1, RIPK4, TMEM106A, TMEM98, BAIAP3, ZNF213, KCNE3, ENSG00000230604, GLUD2, TAB1, ZMYM6, BIRC2, AC005486.1, LOC105374974, AC008164.1, ATXN7L3,
ENSG00000218350, NIPA1, CTDSPL, LINC01128, SNHG20, OPTN, ELAC1, LOC101927434, A3GALT2, MARK2P13, TEDC2-AS1, MED9, SMARCE1, ENSG00000226632, ENSG00000275871, AL359710.1, THAP7-AS1, ENSG00000249116, AIFM1P1, ARHGAP23, RSAD2, LOC339685, RCOR2, LGALS3, LTK,
KEAP1, AC016590.3, EFHD1, MEF2C-AS1, SLA2, NPTXR, PSMB3P2, AC131971.1, ENSG00000270352, STARD5, AC010999.1, SAC3D1, C9orf78, BRINP2, RPEL1, IGHVIII-2-1, CD226, MIR2113HG, H4C3, ENSG00000283528, ENSG00000216439, ENSG00000255595, RPS8P3, ENSG00000233733, RPL29P29,
NENFP3, MIR6124, RNU1-1, IDI2, TMEM126B, SLC12A3, CXXC1, ARMC1, STX3, AP003174.1, AC131009.2, E2F4, AL137244.1, CCPG1, AC009387.1, ENSG00000254678, AC026336.3, ENSG00000279739, PRDM1, ZNF594, ENSG00000278865, RNF8, MIR625, H2BC4, RHEBL1,
ZNF786, ENSG00000280321, ENSG00000256913, NMRAL2P, GASK1B, PPM1M, PDIK1L, MRPL40, PCNPP2, PPEF2, AC119427.1, MARVELD1, ENSG00000229738, TMC4, LCMT2, AC068025.1, ENSG00000257878, ENSG00000227491, ENSG00000226427, LOC124906143, ANKRD44-AS1, PLPP2, PTCHD3, CYB5R5, ZNF430,
ENSG00000233405, LGSN, LOC124904039, NFIA, EPOR, LINC01547, MRPL23, ENSG00000267598, TMEM165, RAB32, PAIP2, PARN, FAM131B, AC008569.1, ZCCHC10, MT-ND3, DNAJB14, GABRG3, ZBTB45, GPR176-DT, APLF, ENSG00000236269, FBN1, ENSG00000260658, TMEM39B,
AC129510.1, PTGES3P4, ATP1A3, RNU4-47P, VSTM5, TFRC, AL353708.1, IRGQ, SNORA16A, FOXK2, RN7SKP125, ENSG00000219391, ENSG00000276427, MUC5AC, COX15, LINC01518, PTPN22, BCAR1, SOX12, LINC01742, ENSG00000267245, HEXA, ABCA3, TAOK1, ENSG00000239527,
RNA5SP120, CALN1, NDUFC2, EBAG9P1, IL1R1, ENSG00000253217, CDH18-AS1, PRDM12, TMPRSS15, ENSG00000253866, ADAM18, PNLIPRP2, C2orf78, TMEM127, MORC2, AL138831.2, MT-TD, SNORD116-6, APOBEC3D, SYPL2, DHRS3, NOL9, ENSG00000269516, ENSG00000248626, SFTPD,
ENSG00000279473, ENSG00000251284, ZC3H14, LINC03011, ENSG00000277397, DYDC2, MIR3689B, ENSG00000182814, LINC02603, ZKSCAN2, AC108134.2, EPB41L1, LRRC20, ENSG00000257657, ENSG00000213234, FBLN1, RABAC1, CFAP410, AC092944.1, KMT2C, AL080251.1, AP002807.1, DKK2-AS2, POLR2B, PPIF,
ISM2, ZNF732, ZBTB42, POLR1C, MINCR, ENSG00000229582, TFB2M, CYP7B1, DMTF1, UQCR10, SLC9A7P1, AL445193.2, PNMA3, ENSG00000249996, TLCD5, CDC16, ENSG00000251535, PTPMT1, ENSG00000216624, HOXC8, ENSG00000220343, AF111169.2, LOC107984970, ELOVL7, ENSG00000267287,
ENSG00000228218, ENSG00000275948, NLE1, DMTN, RNU6-242P, FBXW7, GCAT, CNR2, Z93930.2, GCA, CHTF8, PRKG2-AS1, NEUROG1, IGSF8, ENSG00000280255, ENSG00000279550, PTPRCAP, ALDH1A1, RNU6-878P, WNT10A, MYOM3, GDF6, STIMATE-MUSTN1, KCNA5, MYOCOS,
ZNF622, LRRC75B, AC024614.4, ENSG00000234477, CSGALNACT1, AL353622.2, ZSWIM5, PDCL2, RN7SL30P, STAG1-DT, ENSG00000271414, MRPS18B, ANXA5, CSRNP2, TTC22, AL133304.2, THYN1, ENSG00000251118, RNU6-782P, MIP, LINC00251, PLIN2, ENSG00000237797, RIPOR2, LINGO1-AS1,
NMB, NISCH, LOC105373888, AVL9, GFI1B, ENSG00000197182, ATP5F1B, ENSG00000280161, ZFC3H1, ENSG00000235857, ENSG00000236172, ITPRIPL2, ENSG00000273025, RWDD2A, MTMR1, ENSG00000260803, SLC6A17-AS1, RPL24, GPR153, CRLF3, TH2LCRR, FADS6, AC108462.1, FKBP3, CRYZL1,
LOXL1, PHF19, MT-TM, CHST9, EBPL, SMIM5, NPW, SHISAL2B, HTR1E, KCTD3, HELT, TEX36-AS1, EXD3, SNAP25, IL15RA, ENSG00000249330, DENND11, LOC102724624, TPST1, POLM, TRAF3IP2-AS1, LINC01082, SIRPB2, NEDD4, ENSG00000230593,
FOCAD-AS1, NEAT1, CRISPLD2, PRIM2, RN7SL853P, LIN54, NPIPB2, IGLV1-47, CACNG6, RPS3A, AP001063.1, SLC35A1, KIF1A, ZFAND2B, ZNF337-AS1, MXRA7, TTC16, SYT4, AC126323.6, STX18, ENSG00000249332, RARS1, ENSG00000231300, AMH, ACOT7,
SMCO4, BTLA, RPP38-DT, RAB6C, BAX, SIAE, CD34, ENSG00000253390, ENSG00000224535, CCDC42, AF129408.1, HLA-DOA, ENSG00000259826, ENSG00000272282, THSD1, ENSG00000232097, H2BC10, ENSG00000263020, EML2, ST20, SLC5A11, SPECC1L, RAB2B, GPX2, RPL29P34,
MDH1B, KRT87P, AC008494.3, ENSG00000215094, CLN8-AS1, ENSG00000256407, GNB5, TRIM52, PHLDB3, ENSG00000214826, ZNF546, ENSG00000239602, BMS1P4-AGAP5, LINC03048, RN7SKP48, FAAP20, RNU6-629P, TUBB2A, COA6-AS1, CATSPERQ, ENSG00000276210, MIR548W, ENSG00000200867, MYH14, IGHD5-24,
ARHGAP31, FRG1, MIR1910, LOC101927839, ENSG00000272619, PFDN2, HMX1, GALNT2, THBD, ASB13, RNA5SP367, ENSG00000259675, C1RL, ENSG00000259637, STRADA, GEMIN8, LINC02281, AL672277.1, SLC25A29, SRR, B4GALNT4, IGSF9B, AC022405.1, ENSG00000279446, ZBTB21,
PNN, PINK1, ADGB, ARRDC3, COX6CP13, MEGF8, ENSG00000244641, DUTP7, NDUFV2-AS1, ANKRD34C-AS1, ENSG00000254023, CARD19, AL451007.2, RNU6-573P, CYMP-AS1, ZFHX4, EZR, HGD, AC138028.5, BBS5, AL445490.1, RPL21P42, TSPAN18, SLC6A5, FOXF2,
COL4A2-AS2, AC005972.1, ACSM2B, ENSG00000228943, ENSG00000278193, AC103808.3, C8orf34, TMED6, TM6SF1, KBTBD11, LINC02343, PTGES2-DT, AL136309.4, KLHL35, RUNX3, RNU6-1271P, NUP50-DT, HAS1, AC113615.1, ZFYVE26, COX19, RBM12B, ENSG00000276302, RPS27P30, DEUP1,
C19orf48P, ENSG00000254897, RAB6A, RPS8, RPL7P44, MTCH2P4, EIF2D, ENSG00000215447, RNU7-55P, ENSG00000231346, ENSG00000280020, RN7SKP55, PCMTD2, JMJD7-PLA2G4B, DDA1, AP000350.6, ENSG00000262660, NRCAM, ENSG00000213601, HCLS1, LOC100422267, CTRC, MIR412, LOC100289230, ENSG00000237453,
GSC2, RPL36AP37, AL137784.2, ENSG00000267530, AF129075.2, DCAF15, TFR2, HSPH1, GSAP, ENSG00000237130, FLI1, GALNT3, ENSG00000244009, AC020931.1, AC003991.1, ENSG00000262539, GNAL, CDC6, AC008667.4, PRKG1, CCNE2, HIF1A, NSUN4, MT-TA, CNTLN,
RPL34P27, PCID2, TMED10, RPGRIP1, LRRD1, AC025370.1, CCNDBP1, IGKV5-2, DNAJC19, CCDC121, CEP350, AC099343.2, ENSG00000220831, ZNF648, ENSG00000196951, VKORC1, CSTF2T, ENSG00000233691, PHYH, PMS2, ZNHIT1, OR10H2, SPMAP2, ISLR, ITGB1,
ENSG00000233011, HOMEZ, ZEB2, RNU6-429P, LINC02037, APCDD1L, PHC2, FAIM2, EXOSC6, ZCCHC9, ASPHD1, SHANK2, NSUN5, GSDMB, ARHGAP42, PRSS33, RN7SL692P, ABCC6, AC087190.2, ENSG00000259064, LINC01107, ENSG00000253438, SLC2A6, LOC107987014, COA6,
PRDM9, FAM131C, RHBDD2, POLE3, SYT5, RAB31, MSMO1, CCDC198, SS18, ENSG00000259709, ENSG00000224936, NUDT16-DT, CCDC90B, ENSG00000261072, CPE, ENSG00000278621, PTPN14, SWI5, PRKG1-AS1, GON4L, ATP5F1A, DDX27, GARS1, ENSG00000279068, NEFH,
RPS15AP11, MTERF2, ANKRD62, MIR3150A, SIX2, RNU1-52P, HEG1, GDPD1, PPP1CC, MBNL1-AS1, E2F3, FBXO9, ENSG00000273677, CSRP1-AS1, FBXO30, DLL4, ENSG00000219487, CCDC179, ENSG00000280040, IFI27L2, ENSG00000260285, ELP2, SH3BP2, SATB2-AS1, UQCC2,
TP53BP2, KRT24, ENSG00000252888, LINC01036, AC026191.1, ENSG00000260905, BPIFB1, LRIG2-DT, ZNF213-AS1, RNU6-999P, ENSG00000199415, ENSG00000250299, ACADS, MIR373, ALDH6A1, RALA, AC010997.2, AC010768.2, ENSG00000248693, ENSG00000277859, SMIM18, AC100797.1, SACK1G, AC025178.1, FOLR3P1,
TSEN54, MIR5582, DBP, XYLT1, RCC1, LRRN1, RPP38, TMOD2, PGRMC2, PRSS38, PSPH, CRB2, CASD1, RNY1P5, RPS6, FSTL1, GOLGA7B-DT, PNP, RNY3P10, SNX12, C1GALT1, SYT13, UNK, ZBTB2, LAMP3,
ZBTB17, LRRC57, CBFB, AC078778.1, ENSG00000273155, AMFR, MOCOS, ZNF624, GARNL3, TAPT1-AS1, OLFM3, LINC02361, SYNE3, LINC00628, C10orf95-AS1, DRGX, TRMT44, PPIC, MCRIP2, TTC36-AS1, IGFBP7, WDR62, ENSG00000248138, PDF, TOR1AIP2,
RPUSD1, ENSG00000223006, CLEC4D, AK2, SP6, AC005586.2, RNA5SP490, ENSG00000237074, RAD51-AS1, LOC124900561, PLD3, RNU6-208P, DMPK, SPTBN4, DCTN5, AC087501.4, ENSG00000270872, BIN1, RNF138, PPP1R3D, ADAMTS9, MCM3AP, ENSG00000261485, ENSG00000224322, EMD,
BMPER, IGLVV-58, RNU4-1, AC011450.1, ENSG00000253590, PPP1R26P1, EFNA5, SHH, DNAJC5, ZNF583, LRRC7, TCF25, RPS20P25, ENSG00000256028, CDHR4, INO80E, BICD2, FAM209A, AL162713.1, AC092813.2, ENSG00000261220, RPS26P49, MELTF-AS1, ENSG00000276229, OR5A1,
LUC7L2, STOML1, TTTY23B, MIR524, ENSG00000280087, HAO2-IT1, SIGIRR, ENSG00000267905, LENEP, WDFY3-AS2, CD52, WNK1, GAK, ACTE1P, ENSG00000231643, ADGRD1, ENSG00000227313, RALGAPA1, DOCK11P1, SLC28A2-AS1, NUP62CL, AC007993.2, FBN3, ENSG00000255983, GGCTP1,
GNA12, IAH1, MT-TF, FGF6, MRPS31, SNX9, MEA1, LOC403312, PRPF40B, AFF4-DT, ENSG00000255916, ENTPD5, RNA5SP178, SALL4P1, ANKRD36C, NUP98, COMTD1, LOC105375992, NAV2-AS5, ENSG00000279420, NTSR1, ENSG00000280414, TIPE2, ARIH2, ZNF565,
TSC1, MRPL33, CCN3, CSMD1, ZFR, ENSG00000242683, LINC00477, TENT5C, EDNRA, BICRA, ENSG00000269749, ENSG00000255439, HAGH, MIR3120, ARHGAP27P1-BPTFP1-KPNA2P3, ZFYVE19, SOCS5P5, METRN, NR1D1, SUN5, HNRNPA0, RNA5SP486, DENND6A-DT, CHD3, DGKZ,
RN7SL446P, LRRC34, RPL5P34, RNU4ATAC12P, SMARCA4, PHYKPL, ENSG00000226843, SH3GLB1, EPC1-AS1, ENSG00000271040, NOD2, RHOV, TNFRSF19, WNT2, AC106754.1, TFEC, MYLK, PRIM1, AL356652.1, AL162734.1, EMC1, VSTM2A-OT1, ENSG00000216523, ZNF568, LOC105369147,
ENSG00000214301, RUMY1, ENSG00000254547, NUP205, SNORD24, PHAX, ENSG00000273623, ENSG00000267140, USE1, OOEP-AS1, ENSG00000230500, CERS1, NUS1, AC008736.2, AC091153.4, ENSG00000225760, LOC105376292, SUGP2, SNORA63, AC112907.1, RHOXF1P1, PRRC2B, ZNF502, ENSG00000231366, ENSG00000233730,
IGLC6, RNVU1-4, BMS1, MIR3978, F7, ENKUR, FBLL1, GPN2, AC079305.3, CARD8-AS1, GNAT1, KANSL2, ENSG00000256148, AC005828.4, AC104664.1, ENSG00000130201, ENSG00000213962, RNF38, ENSG00000259380, RORB, LINC02055, ENSG00000196433, ENSG00000230313, SERINC4, UFD1,
ADAMTS15, CALHM5, ADAMTS9-AS2, TRPV3, IGF1, PLGRKT, AC093752.2, TMEM37, LOC105373314, ENSG00000228076, ANXA3, CEP295, FNIP1, BLOC1S5, ENSG00000139656, ENSG00000263212, ARVCF, SLC2A4, ENSG00000236065, TMEM72-AS1, SYT1, AL359551.1, HIRIP3, SIGLEC8, ZNF347,
AC096711.2, PGAM1P11, ENSG00000225221, PIGZ, AC013762.1, FBXL7, CFAP65-AS1, DEMA1, H1-10, TMEM147-AS1, KLHL7, COL23A1, ZBTB10, ZNF189, AP001453.1, ENSG00000253348, CEP68, PSMD12, RIBC1, ENSG00000280138, LINC02649, LHX8, EXOSC2, TMEM184B, ENSG00000177447,
TULP2, ZNF91, ZNF69, ZNF497, WDR26, PPP2R2D, CRYBG1, PCBD1, TMEM252-DT, CRPPA-AS1, SCARNA10, IL17RA, ARL4C, CCDC144CP, POU5F1, RNU1-64P, STAT5B, APBB2, ZNF433-AS1, ENSG00000255361, GGT5, ENSG00000274949, PRELID2, NCAN, TRIM72,
ENSG00000279979, VPS51P19, ENSG00000237746, SLC30A3, DCUN1D1, LIN28A, ARL6IP1, LOC100287243, DCUN1D3, LOC284798, PSMB3, PLXNB2, ENSG00000259286, ENSG00000279133, AP000553.3, ENSG00000248955, TRBV3-1, CBX4, AC009509.4, ENSG00000273485, LINC01923, TRIM55, LOC101927822, ENSG00000235734, SGIP1,
AL662791.1, AKAIN1, GUSBP2, AL392172.1, RBMS2, EMSY-DT, TCERG1, AC100778.2, RNA5SP433, CSAG1, PUM3, SRL, LOC105375070, NMI, ALOX5, PCDH17, MRPL12, RGS13, GFOD1, AC243829.1, AC136777.1, TRIM45, IPO7, PSMG1, RNF130,
PRKCSH, ANKRD6, MIR1538, U2SURP-AS1, AC090970.2, GATC, KIAA0586, ENSG00000237349, AZGP1P2, AMIGO3, SNORA38, AC092067.1, AL023806.1, SMAD4, CLMN, PTBP1, ENSG00000243915, DNMT1, ATAD3A, HIF3A, CDK18, AC022034.4, ENSG00000213959, MASCRNA, DDIT4-AS1,
MIR4252, ENSG00000267265, CCDC86-AS1, MIF4GD, CLDN3, DYRK2, ENSG00000268942, AC107072.1, NMRAL1, ADCY6-DT, AL135905.1, DDX39B, MIR6874, SKOR2, GPR108, HMGN1P15, DYRK3, AC110285.4, SUPT20H, VMP1, NKAPD1, AC130343.2, TARBP2, ENSG00000226810, TTC38,
AC005391.1, PGAP6, FOXO1, ENSG00000278791, ENSG00000226886, ENSG00000233455, ZNF549, KCNK12, AL596087.3, MRPL17, SLC39A3, LOC124905269, HBA2, AAAS, ENSG00000258425, NOMO1, INTS6-AS1, JAZF1, AASS, G3BP1, ENSG00000224080, RECQL4, ENSG00000259433, BCDIN3D-AS1, YWHAH-AS1,
CST9, AP006545.1, ENSG00000229435, WDFY2, KIF5A, IGLV3-27, SOX15, FBXL19, INPP5F, DPP7, ZNF639, ENSG00000278218, MISFA, LOC100422399, KMT5B, ADGRE2, NHERF2, ENSG00000232296, MLEC, ENSG00000259943, ADGRE3, H2AX, ZNF283, CNMD, IFT22,
PPWD1, ACOX3, SLC16A4, MTCP1, TCF7L1, LANCL2, SLC29A1, LINC01762, TIMM23B, SNORA31, ZNF655, TTLL3, ENSG00000279123, ZMYM2, KRT8, FSD1L, SKIC2, ENSG00000259642, HIC2, Z82214.1, NPR3, CLCA2, TMED7, KRT81, ENSG00000278939,
BORCS5, THEM6, FBXL6, FER1L4, FANCL, MIR5708, AC026726.1, COL4A4, ENSG00000200966, MLH3, SIRPA, MIR338, CDK5R2, JAKMIP2, ENSG00000259215, AL132655.3, FTSJ3, MROH7, XXYLT1-AS1, MRPS5, ENSG00000257379, AC084024.3, FZR1, MAGI1-IT1, RBMY2MP,
ABTB2, CA5B, ENSG00000279821, LOC101930276, RAB3IP, CCDC47, RN7SL597P, ARMC10, AC012485.1, RELN, PTENP1, LPCAT3, PCDH11X, RN7SKP239, ENSG00000231130, NUCKS1, ITIH6, ENSG00000232218, RPL32P3, FGD6, OTUD6B-AS1, ENSG00000228473, ZFHX4-AS1, LOC102724877, ZC3H13,
MAP1B, MPPE1, PLPP6, TM7SF3, CUL4A, LHX3, SDHAP2, TUB-AS1, PUS7, ENSG00000224027, ENSG00000275210, RPS29P14, RPS2P11, MIR4446, COPB2-DT, ENSG00000230849, AC078828.1, ANXA2R, AC099788.1, ENSG00000255125, PRKCQ-AS1, ENSG00000224820, B4GALNT1, ENSG00000225513, AL390816.1,
DTD1-AS1, EPN3, ITGA4, NELL1, AC124067.4, RNU7-175P, RACGAP1, MIR124-2, FYTTD1, ANKDD1A, HNF4G, UBE3B, HISLA, PUS7L, NME4, AC008250.1, LOC101927269, PANK3, CCDC86, AGBL5, MIR194-1, SLC35B4, LINC02534, COPG2, MIR548F3,
NELFB, ICAM2, AC069285.2, AP001363.2, SLF1, SERBP1, SLC4A4, LOC105370787, ENSG00000250247, RAB17, WFDC3, ENSG00000253907, PIK3R1, CSF1R, ARL2BPP6, LTF, LOC101929073, ENSG00000234350, ENSG00000258957, MIR6816, MT-ND6, IGLC2, RPL13A, ERBB2, AL121578.3,
KRT2, RNU6-57P, ENSG00000271888, TRIM23, ENSG00000236862, MIR6715A, ALG1L5P, PLOD1, ENSG00000256594, RPL31P10, ENSG00000283512, AC112220.2, ACNATP, CHCHD1, LINC01947, SIM2, ENSG00000130703, WASHC2C, CTSL, AC135050.3, PRR3, SPA17, OVCA2, TYW1, ENSG00000280338,
ENSG00000255257, SLC30A7, ENSG00000270912, PHKA1, HFE, KBTBD2, FAM86B1, ENSG00000249378, LINC01322, TENT5D, AC018648.1, TP53RK, ECPAS, LOC105371240, FLNA, ADD3, SRP14P2, KCNIP2, OR6J1, NBPF3, AC011815.1, ENSG00000213297, ITGAL, ZNF252P-AS1, CCDC170,
B4GALT4-AS1, CACNB2, AC015871.4, CLDN10-AS1, IGLV1-51, LINC02445, DRC9, ENSG00000253213, ENSG00000259304, ENSG00000251050, YJU2B, ENSG00000262651, NOTCH4, IRX1, HMCES, RBIS, XPOTP1, AC124069.1, GPR68, NUF2, AC084125.4, ENSG00000235189, AC008870.3, RPL10P2, AUNIP,
COX11, NREPP2, TMEM94, PLEKHG4, EPB41L4B, NPPA, OR1L6, SCMH1-DT, NDUFB3, SYT16, FRMPD4, ATP1A2, ENSG00000276784, SRGAP2, MIR5681A, ENSG00000259929, ENSG00000270993, RSF1, MED11, AL390254.1, TRAJ7, AL163953.1, CASP3, MIR1293, TMEM169,
MANEA, PHACTR4, TNFSF8, TM9SF1, RPS15AP18, PIEZO1, TROAP, ECEL1, EEF1A2, AC009630.2, MAF1, TMC8, ENSG00000229931, COMP, FARS2-AS1, ENSG00000280247, LRSAM1, HDGF, MIR4306, AL358933.1, GOLGA2P9, CROT, RNU6-842P, ENSG00000213761, RNF223,
NPAS4, ENSG00000234784, RIMS3, MIR4531, LOC101927557, AP001178.1, AC087565.2, RPL10, PTS, ENSG00000275787, GJE1, ENSG00000225931, ARL14EP-DT, RASIP1, LETM2, RAPGEFL1, ENSG00000145391, AP001189.5, MIR3155A, GDF15, ENSG00000230515, PRKY, ENSG00000219682, ENSG00000254979, PAX1,
SEPTIN9-DT, ENSG00000234983, AC134312.6, MIR4730, ZFYVE1, ENSG00000237580, MIR4279, H2AJ, PIN4, AL355490.2, ENSG00000234476, ATP6V1E1, MAK, ZNF300, ZNF335, ZNF223, AL139286.2, ENSG00000269321, ENSG00000260618, AC060234.3, TRMU, PPDPFL, RICTOR, KRT18P53, ENSG00000280270,
AAMP, DPPA2, COA4, ENSG00000227508, DPF3, TMUB1, RNU6-211P, LINC00523, ESM1, AC134312.4, SLC43A2, ENSG00000227873, PSD4, AL109614.1, ENSG00000233915, OSBPL11, ENSG00000279986, ENSG00000242771, RABL6, GALNT17, PPCS, LOC124903372, C14orf132, ENSG00000250114, ZNF202,
PCAT5, FUT3, SNORD1A, MIR5186, H2BC8, DEF8, AC011754.1, CYP24A1, DENND6B, LRRC52, CD82, DUXAP10, ENSG00000260991, GTF3C4, GPRASP1, LINC00499, AC114808.1, OBI1, AGTRAP, ENSG00000257302, OVOL1, PLAAT3, B3GALT9, LRRC37A17P, P3H4

Factor: MYCN (MYCN proto-oncogene, bHLH transcription factor)
